# cGAS/STING signaling pathway

Organism: Gallus gallus
Source: Gene Ontology annotations
Aspect: biological process
Evidence codes: IEA electronic annotation; ISS sequence or structural similarity

The series of molecular signals initiated by the binding of a double-stranded DNA or RNA from another organism to cytosolic cyclic GMP-AMP (cGAMP) synthase (cGAS) that activates innate immune responses through production of the second messenger cGAMP, which activates the adaptor STING.

Genes annotated directly (3):
- CGAS (cyclic GMP-AMP synthase): involved in, IEA
- DDX41 (DEAD-box helicase 41): involved in, IEA
- TMEM173 (transmembrane protein 173): involved in, IEA; ISS

Identifier: GO:0140896
Parent terms: is a cytoplasmic pattern recognition receptor signaling pathway
